Organism: Homo sapiens
Source: GenCC gene-disease validity submissions

Genes (1):
- SI (sucrase-isomaltase): strong (autosomal recessive, Labcorp Genetics (formerly Invitae)) PMID:16329100 PMID:23103650; strong (autosomal recessive, Laboratory for Molecular Medicine); supportive (autosomal recessive, Orphanet); strong (semidominant, PanelApp Australia) PMID:3149304 PMID:31557950

Disease: congenital sucrase-isomaltase deficiency
Identifier: MONDO:0009114
